microRNA set: RP11-19J5.1
Species: Homo sapiens
Database: miEAA, NPInter mature

microRNAs (6):
- hsa-miR-216a-3p
- hsa-miR-152-3p
- hsa-miR-520f-3p
- hsa-miR-27b-3p
- hsa-miR-3681-3p
- hsa-miR-133b
